Organism: Homo sapiens
Source: Gene Ontology annotations
Aspect: biological process
Evidence codes: IBA biological aspect of ancestor; IDA direct assay; IEA electronic annotation; IMP mutant phenotype; NAS non-traceable author statement

Genes annotated directly (19):
- STING1 (stimulator of interferon response cGAMP interactor 1): involved in, IDA PMID:23910378
- LY96 (lymphocyte antigen 96): involved in, IEA
- CHUK (component of inhibitor of nuclear factor kappa B kinase complex): involved in, IEA
- MEFV (MEFV innate immunity regulator, pyrin): involved in, NAS PMID:29196474
- NLRP1 (NLR family pyrin domain containing 1): involved in, NAS PMID:22258606
- NOD2 (nucleotide binding oligomerization domain containing 2): involved in, IDA PMID:31649195; IBA
- IKBKB (inhibitor of nuclear factor kappa B kinase subunit beta): involved in, IEA
- CASP1 (caspase 1): involved in, NAS PMID:21918512; NAS PMID:22258606; NAS PMID:26599267; NAS PMID:29196474; 1 more
- NAIP (NLR family apoptosis inhibitory protein): involved in, NAS PMID:21918512
- INAVA (innate immunity activator): involved in, IMP PMID:28436939
- AIM2 (absent in melanoma 2): involved in, NAS PMID:29247998
- RNF144A (ring finger protein 144A): involved in, IDA PMID:37955227
- CGAS (cyclic GMP-AMP synthase): involved in, IDA PMID:23258413
- NLRP3 (NLR family pyrin domain containing 3): involved in, NAS PMID:22258606
- NLRC4 (NLR family CARD domain containing 4): involved in, NAS PMID:21918512
- PYCARD (PYD and CARD domain containing): involved in, NAS PMID:21918512; NAS PMID:22258606; NAS PMID:29196474; NAS PMID:29247998
- NOD1 (nucleotide binding oligomerization domain containing 1): involved in, IDA PMID:31649195; IBA
- LACC1 (laccase domain multifunctional purine nucleosidase 1): involved in, IDA PMID:28593945; IDA PMID:31875558; IBA
- CLEC4E (C-type lectin domain family 4 member E): involved in, IMP PMID:24101491

Complexes and other annotated entities (6):
- NLRC4 inflammasome: involved in, NAS PMID:21918512
- AIM2 inflammasome: involved in, NAS PMID:29247998
- Caspase-1 complex: involved in, NAS PMID:26599267
- NLRP1 inflammasome: involved in, NAS PMID:22258606
- NLRP3 inflammasome: involved in, NAS PMID:22258606
- Pyrin inflammasome: involved in, NAS PMID:29196474

Further genes annotated to more specific terms (106):
- CYLD (CYLD lysine 63 deubiquitinase)
- ECSIT (ECSIT signaling integrator)
- TRAF6 (TNF receptor associated factor 6)
- DDX41 (DEAD-box helicase 41)
- MAP2K6 (mitogen-activated protein kinase kinase 6)
- OAS1 (2'-5'-oligoadenylate synthetase 1)
- TLR2 (toll like receptor 2)
- EPG5 (ectopic P-granules 5 autophagy tethering factor)
- PIK3AP1 (phosphoinositide-3-kinase adaptor protein 1)
- IRF5 (interferon regulatory factor 5)
- TIRAP (TIR domain containing adaptor protein)
- AP3B1 (adaptor related protein complex 3 subunit beta 1)
- IRAK3 (interleukin 1 receptor associated kinase 3)
- IRF2 (interferon regulatory factor 2)
- TIFAB (TIFA inhibitor)
- YWHAE (tyrosine 3-monooxygenase/tryptophan 5-monooxygenase activation protein epsilon)
- ALPK1 (alpha kinase 1)
- IPO5 (importin 5)
- CCDC92 (coiled-coil domain containing 92)
- MAVS (mitochondrial antiviral signaling protein)
- TRIM25 (tripartite motif containing 25)
- CD274 (CD274 molecule)
- RNF34 (ring finger protein 34)
- RIPK2 (receptor interacting serine/threonine kinase 2)
- CLEC7A (C-type lectin domain containing 7A)
- SYK (spleen associated tyrosine kinase)
- FFAR2 (free fatty acid receptor 2)
- BTK (Bruton tyrosine kinase)
- MYD88 (MYD88 innate immune signal transduction adaptor)
- TIFA (TRAF interacting protein with forkhead associated domain)
- TRAF3IP3 (TRAF3 interacting protein 3)
- CD300LF (CD300 molecule like family member f)
- TRIL (TLR4 interactor with leucine rich repeats)
- HAVCR2 (hepatitis A virus cellular receptor 2)
- RFTN1 (raftlin, lipid raft linker 1)
- TLR10 (toll like receptor 10)
- IFIH1 (interferon induced with helicase C domain 1)
- MASP2 (MBL associated serine protease 2)
- MAP3K7 (mitogen-activated protein kinase kinase kinase 7)
- RNF135 (ring finger protein 135)
- ITCH (itchy E3 ubiquitin protein ligase)
- TLR8 (toll like receptor 8)
- MAPKAPK2 (MAPK activated protein kinase 2)
- TNIP2 (TNFAIP3 interacting protein 2)
- OAS3 (2'-5'-oligoadenylate synthetase 3)
- BCL10 (BCL10 immune signaling adaptor)
- BECN1 (beclin 1)
- RPS6KA3 (ribosomal protein S6 kinase A3)
- PHB1 (prohibitin 1)
- FCN3 (ficolin 3)
- UNC93B1 (unc-93B1 regulator of TLR signaling)
- IRF7 (interferon regulatory factor 7)
- S100A14 (S100 calcium binding protein A14)
- COLEC11 (collectin subfamily member 11)
- OTULIN (OTU deubiquitinase with linear linkage specificity)
- IRGM (immunity related GTPase M)
- TICAM1 (TIR domain containing adaptor molecule 1)
- TNIP3 (TNFAIP3 interacting protein 3)
- CTSS (cathepsin S)
- RELA (RELA proto-oncogene, NF-kB subunit)
- NFKBIA (NFKB inhibitor alpha)
- TLR6 (toll like receptor 6)
- SCIMP (SLP adaptor and CSK interacting membrane protein)
- DDX3X (DEAD-box helicase 3 X-linked)
- IRAK4 (interleukin 1 receptor associated kinase 4)
- TRAF3 (TNF receptor associated factor 3)
- NFKBIZ (NFKB inhibitor zeta)
- TLR1 (toll like receptor 1)
- TLR4 (toll like receptor 4)
- LRRC19 (leucine rich repeat containing 19)
- RIGI (RNA sensor RIG-I)
- HSPD1 (heat shock protein family D (Hsp60) member 1)
- RAB11FIP2 (RAB11 family interacting protein 2)
- IRF1 (interferon regulatory factor 1)
- TLR5 (toll like receptor 5)
- MASP1 (MBL associated serine protease 1)
- IRAK1 (interleukin 1 receptor associated kinase 1)
- TLR9 (toll like receptor 9)
- FCN1 (ficolin 1)
- REG3G (regenerating family member 3 gamma)
- LBP (lipopolysaccharide binding protein)
- TNF (tumor necrosis factor)
- XIAP (X-linked inhibitor of apoptosis)
- CLPB (ClpB family mitochondrial disaggregase)
- NR1H4 (nuclear receptor subfamily 1 group H member 4)
- CARD8 (caspase recruitment domain family member 8)
- IRF3 (interferon regulatory factor 3)
- FCN2 (ficolin 2)
- TRAF2 (TNF receptor associated factor 2)
- TBK1 (TANK binding kinase 1)
- PRKCE (protein kinase C epsilon)
- DHX58 (DExH-box helicase 58)
- IRAK2 (interleukin 1 receptor associated kinase 2)
- TICAM2 (TIR domain containing adaptor molecule 2)
- COLEC10 (collectin subfamily member 10)
- TNFAIP3 (TNF alpha induced protein 3)
- PLCG2 (phospholipase C gamma 2)
- NLRP6 (NLR family pyrin domain containing 6)
- MAPKAPK3 (MAPK activated protein kinase 3)
- NMI (N-myc and STAT interactor)
- PHB2 (prohibitin 2)
- TLR7 (toll like receptor 7)
- TLR3 (toll like receptor 3)
- MBL2 (mannose binding lectin 2)
- CD14 (CD14 molecule)
- TNIP1 (TNFAIP3 interacting protein 1)

GO term: pattern recognition receptor signaling pathway
The series of molecular signals initiated by a ligand binding to a pattern recognition receptor (PRR), and ending with the regulation of a downstream cellular process, e.g. transcription. PRRs bind pathogen-associated molecular pattern (PAMPs), structures conserved among microbial species, or damage-associated molecular pattern (DAMPs), endogenous molecules released from damaged cells.
Identifier: GO:0002221
Synonyms: pathogen receptor signaling pathway; pathogen receptor signalling pathway; PRR signaling pathway
Parent terms: is a innate immune response-activating signaling pathway
Child terms with annotated genes: toll-like receptor signaling pathway (46); cell surface pattern recognition receptor signaling pathway (45); cytoplasmic pattern recognition receptor signaling pathway (68)
